Organism: Homo sapiens
Source: Enrichr library Rare Diseases AutoRIF ARCHS4 Predictions
Set type: genes associated with a disease
Resource: https://amp.pharm.mssm.edu/geneshot/

Genes (200):
CEBPB, SMG5, PACSIN2, TLN1, PHRF1, SENP3, TMBIM1, NEURL4, NCOR2, INCENP, FCGRT, DOT1L, BLTP2, CLASRP, FURIN, UNC93B1, TRIM28, ANKRD52, OGFR, RPTOR, RAVER1, TGOLN2, PLXNB2, ARHGEF11, TOM1,
IRAK1, ARHGEF2, KLF16, MGAT1, TICAM1, SURF4, GRN, HDGF, ZNF710, EPOP, SZRD1, NDOR1, ACTN4, ELF4, CLPTM1, FBRS, MEPCE, KIAA2013, SLC4A2, NUCB1, MINK1, ABCD1, CTSA, GNB2, FBXL19,
ADIPOR2, CCAR2, DCAF15, GAK, KDM5C, MGAT4B, CAPN1, DHX38, MAFG, RNF19B, EHD1, GRINA, MAN2B1, P4HB, GATAD2A, CHMP4B, FOSL2, EIF4G1, TMEM63B, FLVCR2, ANAPC2, PRPF19, ICAM1, HIRA, CLCN7,
HTT, XAB2, EHBP1L1, NACC1, PI4K2B, FLII, SLC38A10, SEPTIN9, CMTR1, AP1B1, TRIM25, PLCB3, LMNB1, INF2, MED25, DNM2, BCL3, SRC, PTPN1, CHERP, CERS2, PTBP1, HNRNPUL1, TRIP10, FAM120A,
SRCAP, ZNF592, GRAMD1A, USF2, SCAF1, CSNK1G2, USP19, REXO1, PNPLA6, NINJ1, CAPNS1, ABCC1, RAB5C, HUWE1, NOP9, HDLBP, CTDSP1, MYO9B, PRPF8, ZNF865, KHSRP, RRBP1, TMEM127, PCNX3, MAPKAPK2,
ACIN1, KHNYN, SEC61A1, AKT1, ZDHHC5, TRAPPC10, GANAB, PPP6R1, ANO6, TJP2, UPF1, TBC1D9B, SUPT6H, LAMP1, PBX2, INPPL1, ESRRA, WDR1, CPSF7, SMARCD2, LRRC59, CNOT3, ERF, SBF1, SDF4,
TNIP1, EIF3B, ANXA11, PPIF, CARM1, RXRA, PIEZO1, PRKCSH, PLEKHM2, SEC16A, AKT1S1, WDR81, ISY1-RAB43, MOGS, U2AF2, LASP1, RAB35, NECTIN2, ZC3H12A, CTSZ, ATXN2L, PRRC2A, CLUH, MAFK, CENPB,
NFKB2, AP5B1, DHX37, TBC1D2B, TMEM259, RPS6KA4, SLC39A7, SPHK1, APH1A, STRN4, GCN1, NELFB, GAA, PIM3, SYMPK, BAG6, SBNO2, CAPN15, TAOK2, SART1, TPCN1, CCDC71, SPSB1, INTS1, HNRNPL

Set: Vaginal cancer
